microRNA set: CCNE1
Species: Homo sapiens
Database: miEAA, miRTarBase mature

microRNAs (34):
- hsa-miR-15a-5p
- hsa-miR-4694-3p
- hsa-miR-342-5p
- hsa-miR-192-5p
- hsa-miR-4524a-5p
- hsa-miR-103a-3p
- hsa-miR-383-3p
- hsa-miR-125b-5p
- hsa-miR-16-1-3p
- hsa-miR-144-5p
- hsa-miR-5191
- hsa-miR-25-5p
- hsa-miR-16-5p
- hsa-miR-503-5p
- hsa-miR-215-5p
- hsa-miR-92a-3p
- hsa-miR-195-5p
- hsa-miR-30c-2-3p
- hsa-miR-26b-5p
- hsa-miR-26a-5p
- hsa-miR-4524b-5p
- hsa-miR-15b-5p
- hsa-miR-646
- hsa-miR-424-5p
- hsa-miR-151a-3p
- hsa-miR-4477a
- hsa-miR-7-5p
- hsa-miR-6838-5p
- hsa-miR-892b
- hsa-miR-107
- hsa-miR-520d-5p
- hsa-miR-497-5p
- hsa-miR-524-5p
- hsa-miR-185-5p
